oncolytic
Homo sapiens, Harmonizome dataset GeneRIF Biological Term Annotations

Set type: biological term
Association: gene-biological term associations from literature-supported statements describing functions of genes
Measurement: association by literature curation

Genes (29):
ATR, BIRC5, CD24, CD44, CDKN1A, CDKN2A, CHEK1, CHEK2, COL4A2, E2F1, EGFR, F11R, FCGR2A, FCGR3A, KRAS, MCL1, MKI67, NECTIN1, PMAIP1, PTGS2, PVR, SLC5A5, SMAD4, SOCS1, SSTR2,
STAT3, TERT, TNFSF10, YBX1
